Organism: Canis lupus familiaris
Source: Gene Ontology annotations
Aspect: molecular function
Evidence codes: IEA electronic annotation

Genes annotated directly (1):
- SLC39A4 (solute carrier family 39 member 4): enables, IEA

GO term: zinc ion sequestering activity
Binding to a zinc ion to prevent it from interacting with other partners or to inhibit its localization to the area of the cell or complex where it is active.
Identifier: GO:0140486
Parent terms: is a metal ion sequestering activity
